Organism: Homo sapiens
Source: ChEA3 tissue library, lung
Content: genes co-expressed with the factor in samples of this tissue

Co-expressed genes (300):
RP11-432M8.9, RP11-321E2.10, MBD3L3, RP11-432M8.13, MBD3L5, TRIM48, SSU72L1, RP11-432M8.17, SSU72L5, SSU72L3, FAM90A28P, SSU72L4, RP11-432M8.11, RP11-321E2.13, CTB-25J19.1, PRAMEF7, RP11-14J7.1, CTB-147N14.7, TPMTP4, RPS3AP17, RPL12P22, TRIM43B, MTATP8P1, MEIS2, PRAMEF8,
RP11-388E23.4, TRPS1, AF228730.13, RP11-380I10.2, RP11-1315F8.2, CEP57L1P1, TRIM43, POU5F1P7, XXBAC-BPG111L9.11, RP13-177J6.3, HNRNPCL3, PRAMEF26, RP11-75N20.2, RP11-432M8.12, RP11-432M8.8, KRTAP8-1, RP11-580J4.1, PRAMEF12, RTL4, ATF1P1, PRAMEF10, RP11-719L21.1, FRG2MP, RP11-196D18.2, RP11-55C6.1,
RP11-432M8.16, TRIM53AP, RFC5P1, RP11-312B18.1, PRAMEF9, PRAMEF27, RPS7P2, PRAMEF4, SYF2P1, RP11-6B19.3, IGHVII-15-1, RP11-735A19.2, RP11-332G1.1, RP1-32I10.11, MBD3L2, ZNF101P1, RP4-560B9.5, RP11-10F11.2, MTCO2P31, RP11-5P18.3, PRAMEF6, SNAI1P1, GDF3, ZNRF4, OR2T34,
RP11-561O4.1, HCFC2P1, HNRNPDP2, FAM90A27P, RP11-321E2.6, FDX1P2, TRIM49C, AC005040.3, RP11-360K13.2, RP11-350E12.6, HOMER2P2, SSU72L6, KRTAP19-9P, TRIM49, OR2T29, RP11-72M10.2, ANKRD30BL, ZNF90P2, PRAMEF2, PRAMEF34P, SETP16, OR4A12P, RP11-336F14.1, ARL5AP1, OR2AJ1,
GS1-54N10.1, OR52R1, RP11-12D5.2, RP11-626I20.2, RP4-710L4.2, PRAMEF20, RP11-483E23.9, GABRQ, OR2C1, RP5-1116H23.1, RP11-101B14.1, LLPHP1, IFNA22P, RP11-252O18.3, KRTAP13-1, CTB-95D12.1, RP1-290I10.2, PRAMEF14, RP11-212J19.1, MED14P1, RP11-218D6.3, TRIM49D2, RP11-273P3.1, WBP1LP3, EEF1GP6,
AMMECR1LP1, RP11-529A4.16, IGHV1OR16-3, AC019185.3, RP5-905H7.4, MTCO1P4, OR7E85P, SCN5A, HSBP1P1, AIFM1P1, SSX11P, SLC4A1APP2, IGLV3-4, RP11-104D21.2, MRPS6P4, RP11-468N14.10, RP11-38O14.6, TRIM49D1, RP11-313I2.6, MTATP6P25, RP11-44I10.5, RP11-748L13.2, OR5G4P, RP11-266I3.8, RP11-402P6.5,
OR5M14P, RP4-551E13.2, RP11-696N14.3, OR5BP1P, NANOGNBP1, CSPG4, RAB28P1, WARS2P1, PPP4R3C, MTND5P8, RP11-275O18.1, OR4A45P, IGKV2-19, LSM1P2, AP000435.3, RP11-1081L13.5, GAPDHP48, CYP4F36P, RP1-8B22.2, OR10K1, RP11-141P6.1, RP11-45H22.2, RP11-11L12.2, RP11-680E19.2, RAET1M,
TPRKBP1, CTD-2345H1.1, RP11-432M8.7, BX682235.1, RP11-18O11.1, MTND3P19, OR6D1P, AC079907.1, EXOC7P1, CTBP2P3, PRAMEF15, OR6C72P, TEKTL1, RP11-1109M24.15, PRAMEF36P, RP11-107P7.1, CTA-21C21.1, TRIM51G, GS1-164F24.1, RP11-404J24.1, RP11-643N23.2, AP000351.1, RP11-268G12.2, LAMTOR3P1, ZSCAN5DP,
RP11-25D10.1, OR10R2, DUX4L1, DUX4L2, DUX4L3, DUX4L5, DUX4L6, ZNF736P2Y, KRTAP24-1, RP11-138A23.1, RP11-432M8.20, RP11-762J3.1, OR6B1, RP11-586K12.5, RAB9AP5, RP11-492M19.3, FAM166AP9, DEFA11P, RP11-480D4.5, AGGF1P9, DEFA7P, RP11-338O1.3, POTEB, RP11-475F14.1, RP4-680D5.4,
RP11-90P16.2, RP11-95P2.4, CYCSP8, IGHVIII-13-1, RP1-169P22.2, GTF3AP1, ABC12-47043100G14.2, DEFB116, IGLVIV-66-1, CTD-2054H24.1, RP11-453O22.1, FAM47A, RP11-72M10.7, OR5M4P, RP11-82O2.2, RP11-386B13.1, RP11-286H14.1, AC139712.1, TRIM75, XXYAC-YM21GA2.1, CTD-2206N4.5, DEFB108E, GTF2IP2, RP11-33E15.1, PRAMEF29P,
CH17-223I5.10, RP11-17E15.1, HMGN2P26, RP11-133N21.12, AC090955.5, KRTAP13-6P, RP11-552J9.12, HLA-S, SDAD1P3, CRPP1, TXNL1P1, AC010154.2, RP1-215K18.4, RP11-702M1.2, NKX1-1, RP11-410C4.2, OR5W1P, AC012306.2, TRAPPC2P4, AC006133.3, RP11-361A23.1, RP11-361F19.1, PRAMEF35P, RP11-14N4.1, AC079395.1,
RP11-170L9.1, RP11-767C4.1, RP11-359P18.5, RP11-90P16.1, OR10AK1P, GOT2P5, RP11-809H16.3, AC006335.6, OR7E24, RP11-325K19.6, RP11-157L3.3, RP11-484M3.5, AC151960.1, GIPC3, HNF4GP1, CFL1P6, AC006366.3, SHANK1, RP11-813B8.2, GARIN3P1, ELL2P4, BRD7P1, RP11-406A20.5, KLF18, DEFB135

Transcription factor: LEUTX (leucine twenty homeobox)
